Transcription factor: shep (alan shepard)
Species: Drosophila melanogaster
Database: TransmiR v3, ChIP-seq

Level 1: binding at a predicted promoter (70):
dme-bantam dme-mir-10 dme-mir-1005 dme-mir-1009 dme-mir-1010 dme-mir-1013 dme-mir-10404 dme-mir-12 dme-mir-14 dme-mir-184 dme-mir-190 dme-mir-193 dme-mir-2279 dme-mir-2281 dme-mir-2282 dme-mir-2489 dme-mir-2491 dme-mir-2493 dme-mir-275 dme-mir-276a dme-mir-277 dme-mir-279 dme-mir-281-1 dme-mir-281-2 dme-mir-282
dme-mir-283 dme-mir-2a-1 dme-mir-2a-2 dme-mir-2b-1 dme-mir-2b-2 dme-mir-304 dme-mir-305 dme-mir-308 dme-mir-33 dme-mir-34 dme-mir-3642 dme-mir-375 dme-mir-4913 dme-mir-4942 dme-mir-4943 dme-mir-4944 dme-mir-4949 dme-mir-4951 dme-mir-4953 dme-mir-4955 dme-mir-4956 dme-mir-4958 dme-mir-4962 dme-mir-4967 dme-mir-4968
dme-mir-4972 dme-mir-4975 dme-mir-4978 dme-mir-4980 dme-mir-4984 dme-mir-4985 dme-mir-8 dme-mir-9371 dme-mir-9374 dme-mir-9377 dme-mir-9379 dme-mir-9380 dme-mir-9382 dme-mir-9388 dme-mir-967 dme-mir-983-1 dme-mir-983-2 dme-mir-984 dme-mir-986 dme-mir-996
